pheochromocytoma cell line
Rattus norvegicus, TISSUES (Jensen lab), knowledge channel; confidence from 1 to 5

Identifier: BTO:0000201
Aspect: BrendaTissueOBO

Genes annotated directly: confidence 4, UniProtKB-RC (34):
Fev, Slc25a4, Mapk3, Cul5, Ppp2cb, Rps18, Chgb, Th, Nf1, H1f4, Mvd, Cldn7, Dusp4, Pcsk7, Uts2r, Elob, Epor, Rps12, Rps7, Pds5a, Ptbp1, Slc25a5, Slc18a3, Mapre1, Mapk1,
Mapt, Rps18l1, Ywhaz, Ldha, Rps11, Cltc, Rab3c, Apex1, Rpl7
